# Gaucher's disease

Organism: Rattus norvegicus
Source: Alliance of Genome Resources disease annotations
Evidence codes: IEA electronic annotation

A sphingolipidosis characterized by deficiency of the enzyme glucocerebrosidase which results in the accumulation of harmful quantities of the glycolipid glucocerebroside throughout the body, especially within the bone marrow, spleen and liver.

Associated genes (5):
- Chit1 (chitinase 1): implicated via orthology, IEA based on CHIT1 (Hsa)
- Gba1 (glucosylceramidase beta 1): implicated via orthology, IEA based on GBA1 (Hsa), Gba1 (Mmu), Gba1a (Dme), Gba1b (Dme)
- Pklr (pyruvate kinase L/R): implicated via orthology, IEA based on PKLR (Hsa)
- Psap (prosaposin): implicated via orthology, IEA based on Psap (Mmu)
- Tnf (tumor necrosis factor): implicated via orthology, IEA based on TNF (Hsa)

Identifier: DOID:1926
Synonyms: acid beta-glucosidase deficiency; acid beta-glucosidase deficiency disease; cerebroside lipidosis syndrome; chronic Gaucher disease; Gaucher disease; Gauchers Disease
Parent terms: is a sphingolipidosis
Child terms with annotated genes: Gaucher's disease type I (1); Gaucher's disease type II (1); Gaucher's disease type III (1); Gaucher's disease perinatal lethal (1); atypical Gaucher's disease due to saposin C deficiency (1)
